GO term: coenzyme A transmembrane transporter activity
Species: Drosophila melanogaster
Database: Gene Ontology annotations
Description: Enables the transfer of coenzyme A from one side of a membrane to the other. Coenzyme A, 3'-phosphoadenosine-(5')diphospho(4')pantatheine, is an acyl carrier in many acylation and acyl-transfer reactions in which the intermediate is a thiol ester.
Identifier: GO:0015228
Parent terms: is a organophosphate ester transmembrane transporter activity; is a nucleobase-containing compound transmembrane transporter activity; is a sulfur compound transmembrane transporter activity
Aspect: molecular function
Evidence codes: IBA biological aspect of ancestor

Genes annotated directly (1):
- PMP34 (Peroxisomal Membrane Protein 34): enables, IBA
